microRNA set: mir-1277
Species: Sus scrofa
Database: miEAA, miRBase Family precursor

microRNAs (1):
ssc-mir-1277
